Progressive External Ophthalmoplegia with Mitochondrial DNA Deletions, Autosomal Recessive
Homo sapiens, Rat Genome Database disease ontology annotations

Identifier: DOID:9005815
Synonyms: Progressive External Ophthalmoplegia, Autosomal Recessive
Parent terms: is a autosomal recessive disease; is a chronic progressive external ophthalmoplegia
Child terms with annotated genes: autosomal recessive progressive external ophthalmoplegia with mitochondrial DNA deletions 6 (1); autosomal recessive progressive external ophthalmoplegia with mitochondrial DNA deletions 2 (1); autosomal recessive progressive external ophthalmoplegia with mitochondrial DNA deletions 4 (1); autosomal recessive progressive external ophthalmoplegia 1 (3); autosomal recessive progressive external ophthalmoplegia with mitochondrial DNA deletions 3 (1); autosomal recessive progressive external ophthalmoplegia with mitochondrial DNA deletions 5 (1)
Evidence codes: EXP inferred from experiment; IAGP association of genotype and phenotype

Genes annotated directly (2):
- POLG (DNA polymerase gamma, catalytic subunit): EXP from CTD; IAGP from ClinVar PMID:12210792; IAGP from ClinVar PMID:14635118
- TWNK (twinkle mtDNA helicase): IAGP from ClinVar PMID:12707443

Further genes annotated to more specific terms (7):
- DGUOK (deoxyguanosine kinase)
- FBN2 (fibrillin 2)
- POLGARF (POLG alternative reading frame)
- RNASEH1 (ribonuclease H1)
- RRM1 (ribonucleotide reductase catalytic subunit M1)
- TK2 (thymidine kinase 2)
- TOP3A (DNA topoisomerase III alpha)
